Set: DNA demethylation (GO:0080111)
Species: Drosophila melanogaster
Database: FlyEnrichr library GO Biological Process GeneRIF
Set type: genes linked to the term through PubMed papers that mention both

Genes (9):
Kdm5 HDAC1 Kdm2 Utx p53 asf1 Ku80 Nap1 N
